triplex DNA binding
Saccharomyces cerevisiae S288C, Gene Ontology annotations

Binding to a DNA triple helix. The formation of triple helical DNA has been evoked in several cellular processes including transcription, replication, and recombination.

Identifier: GO:0045142
Parent terms: is a DNA binding
Aspect: molecular function
Evidence codes: IDA direct assay

Genes annotated directly (2):
- CTR9 (Ctr9p): enables, IDA PMID:11058104
- STM1 (Stm1p): enables, IDA PMID:18029617
